microRNA set: thiamine transmembrane transport (GO:0071934)
Species: Homo sapiens
Database: miEAA, GO Annotations indirect mature

microRNAs (100):
- hsa-miR-4693-3p
- hsa-miR-450a-1-3p
- hsa-let-7a-5p
- hsa-miR-3913-5p
- hsa-miR-216b-5p
- hsa-miR-3689c
- hsa-miR-216a-5p
- hsa-miR-4500
- hsa-miR-30c-2-3p
- hsa-miR-6888-5p
- hsa-miR-371b-5p
- hsa-miR-7160-5p
- hsa-miR-202-3p
- hsa-miR-1273h-5p
- hsa-miR-6736-3p
- hsa-let-7d-5p
- hsa-miR-665
- hsa-miR-30c-1-3p
- hsa-miR-890
- hsa-miR-6779-5p
- hsa-miR-6884-5p
- hsa-miR-6788-5p
- hsa-miR-30b-3p
- hsa-miR-24-3p
- hsa-miR-939-5p
- hsa-miR-466
- hsa-miR-192-5p
- hsa-miR-3689b-3p
- hsa-miR-215-5p
- hsa-miR-4722-5p
- hsa-let-7g-5p
- hsa-miR-4672
- hsa-miR-203b-3p
- hsa-let-7f-5p
- hsa-miR-1296-3p
- hsa-let-7e-5p
- hsa-miR-4680-5p
- hsa-miR-135a-5p
- hsa-miR-6513-5p
- hsa-miR-491-5p
- hsa-miR-181c-5p
- hsa-miR-335-5p
- hsa-miR-3175
- hsa-miR-4284
- hsa-miR-3124-3p
- hsa-miR-7158-3p
- hsa-miR-4687-5p
- hsa-miR-8063
- hsa-miR-887-5p
- hsa-miR-6799-5p
- hsa-miR-4458
- hsa-miR-221-3p
- hsa-miR-373-5p
- hsa-miR-548v
- hsa-miR-181d-5p
- hsa-miR-26b-5p
- hsa-miR-7106-5p
- hsa-miR-3689a-3p
- hsa-miR-4768-3p
- hsa-miR-4728-5p
- hsa-miR-4745-5p
- hsa-miR-3122
- hsa-miR-4311
- hsa-miR-371a-5p
- hsa-miR-4481
- hsa-miR-135b-5p
- hsa-miR-4275
- hsa-miR-6780a-5p
- hsa-miR-3929
- hsa-let-7i-5p
- hsa-miR-6851-5p
- hsa-miR-6785-5p
- hsa-miR-1343-5p
- hsa-miR-3150a-3p
- hsa-miR-372-5p
- hsa-miR-6165
- hsa-miR-122-5p
- hsa-miR-3941
- hsa-miR-181b-5p
- hsa-miR-3689d
- hsa-miR-6768-5p
- hsa-miR-6883-5p
- hsa-miR-4478
- hsa-miR-181a-5p
- hsa-miR-330-3p
- hsa-miR-9-5p
- hsa-miR-222-3p
- hsa-miR-187-5p
- hsa-miR-6763-5p
- hsa-miR-149-3p
- hsa-miR-7162-3p
- hsa-miR-4698
- hsa-miR-6787-3p
- hsa-miR-6856-3p
- hsa-miR-98-5p
- hsa-let-7c-5p
- hsa-miR-6825-5p
- hsa-let-7b-5p
- hsa-miR-616-5p
- hsa-miR-485-5p
